Organism: Homo sapiens
Source: DISEASES (Jensen lab), knowledge channel; confidence from 1 to 5

Genes annotated directly (3):
- HLA-B (major histocompatibility complex, class I, B): confidence 5, MedlinePlus
- SAA1 (serum amyloid A1): confidence 4, AmyCo
- SAA2 (serum amyloid A2): confidence 4, AmyCo

Term: ICD10:M352
